Relations of Homo sapiens TSC1 in curated interaction databases, through Pathway Commons

TSC1 interacts with ABI1 (IntAct/BioGRID) [PMID 21653829]; ACRV1 (IntAct) [PMID 32814053]; ACTA1 (BioGRID) [PMID 10806479]; ACTA2 (IntAct) [PMID 17355907]; ACTB (IntAct) [PMID 17355907]; ACTN1 (IntAct/BioGRID) [PMID 21653829]; ACTN2 (IntAct/BioGRID) [PMID 21653829]; AKT1 (BioGRID/HPRD) [PMID 12167664, 15342917, 28205554]; AKTIP (IntAct/BioGRID) [PMID 26186194, 28514442, 33961781]; ANKIB1 (IntAct/BioGRID) [PMID 21653829]; ANKRD24 (IntAct/BioGRID) [PMID 21653829]; ANKRD35 (IntAct/BioGRID) [PMID 21653829]; APPL2 (IntAct/BioGRID) [PMID 25814554]; AQP1 (IntAct/BioGRID) [PMID 32296183]; ARAF (BioGRID) [PMID 28205554]; ARID5A (IntAct/BioGRID) [PMID 32296183]; ASCL4 (IntAct) [PMID 32814053]; ATG16L1 (BioGRID) [PMID 37689310]; ATL1 (IntAct) [PMID 32814053]; ATN1 (IntAct/BioGRID) [PMID 21653829]; ATXN1 (IntAct/BioGRID) [PMID 23275563, 32296183]; AURKA (BioGRID) [PMID 28205554]; AXIN1 (IntAct/BioGRID/HPRD) [PMID 12511557, 21653829]; BAG3 (IntAct/BioGRID) [PMID 32296183]; BAG6 (IntAct) [PMID 32814053].
TSC1 interacts with BAK1 (IntAct) [PMID 32814053]; BCL11A (IntAct/BioGRID) [PMID 21653829]; BECN1 (IntAct/BioGRID) [PMID 20562859, 28205554]; BEND5 (IntAct/BioGRID) [PMID 21653829]; BEX3 (IntAct) [PMID 17355907]; C1orf94 (IntAct/BioGRID) [PMID 32296183]; C8orf48 (IntAct) [PMID 32814053]; CALCOCO2 (IntAct/BioGRID) [PMID 21653829]; CAPG (IntAct) [PMID 32814053]; CASC3 (IntAct/BioGRID) [PMID 21653829]; CCDC120 (IntAct/BioGRID) [PMID 32296183]; CCDC158 (IntAct) [PMID 32814053]; CCDC160 (IntAct) [PMID 21653829]; CCDC88B (IntAct/BioGRID) [PMID 21653829]; CCL28 (IntAct/BioGRID) [PMID 32296183]; CCNB1 (BioGRID/HPRD) [PMID 11444800]; CCND1 (HPRD) [PMID 16357142]; CCND2 (BioGRID) [PMID 28205554]; CCNE1 (BioGRID) [PMID 28205554]; CD63 (IntAct) [PMID 17355907]; CDC42 (HPRD) [PMID 14676191]; CDK1 (BioGRID/HPRD) [PMID 11444800, 14551205]; CDK4 (BioGRID) [PMID 28205554]; CDK6 (BioGRID) [PMID 28205554]; CDKN1B (BioGRID) [PMID 15355997].
TSC1 interacts with CDKN2A (BioGRID) [PMID 28205554]; CDKN2B (BioGRID) [PMID 28205554]; CDR2 (IntAct/BioGRID) [PMID 21653829]; CDS2 (IntAct) [PMID 32814053]; CFTR (IntAct) [PMID 36012204]; CHCHD2 (IntAct/BioGRID) [PMID 32296183]; CIAO1 (BioGRID) [PMID 23891004, 37689310]; CNIH1 (IntAct/BioGRID) [PMID 21653829]; CNTRL (IntAct/BioGRID) [PMID 21653829]; CNTROB (IntAct/BioGRID) [PMID 21653829]; COG6 (IntAct/BioGRID) [PMID 21653829]; COL26A1 (IntAct) [PMID 32814053]; CPVL (BioGRID) [PMID 28561026]; CRLF3 (IntAct) [PMID 32814053]; CSTF2 (IntAct/BioGRID) [PMID 32296183]; CTNNB1 (IntAct/BioGRID) [PMID 21653829]; CUL3 (BioGRID) [PMID 35563538]; CUL4A (HPRD) [PMID 18381890]; CXorf38 (IntAct) [PMID 32814053]; DACH2 (IntAct/BioGRID) [PMID 21653829]; DAPK1 (IntAct/BioGRID) [PMID 21134130]; DCAF8 (IntAct) [PMID 32814053]; DCTN2 (IntAct/BioGRID) [PMID 21653829]; DERL1 (BioGRID) [PMID 34079125]; DISC1 (IntAct) [PMID 31413325].
TSC1 interacts with DMRT3 (IntAct/BioGRID) [PMID 32296183]; DMWD (IntAct) [PMID 32814053]; DNAAF10 (BioGRID) [PMID 28561026]; DNALI1 (IntAct) [PMID 32814053]; DNTTIP1 (IntAct) [PMID 32814053]; DOCK7 (BioGRID/HPRD) [PMID 15963462]; DOK5 (IntAct/BioGRID) [PMID 25814554]; DYRK1A (BioGRID) [PMID 28561026, 30773093, 31024071]; EDEM1 (BioGRID) [PMID 32423001]; EIF3A (IntAct/BioGRID) [PMID 21653829]; EIF3F (IntAct) [PMID 17355907]; ENKD1 (IntAct/BioGRID) [PMID 32296183]; ESR1 (BioGRID) [PMID 15851513]; ESR2 (BioGRID) [PMID 29509190]; ETS1 (IntAct) [PMID 20195357]; EXOC5 (IntAct) [PMID 32814053]; EZH2 (BioGRID) [PMID 36517590]; EZR (BIND/BioGRID/HPRD) [PMID 10806479]; FAM110A (IntAct/BioGRID) [PMID 32296183]; FAM222B (IntAct/BioGRID) [PMID 32296183]; FAM98C (IntAct) [PMID 32814053]; FBF1 (IntAct/BioGRID) [PMID 21653829]; FBXW5 (BioGRID) [PMID 18381890]; FBXW7 (BioGRID) [PMID 33658012]; FGFR4 (BioGRID) [PMID 28205554].
TSC1 interacts with FOXH1 (IntAct/BioGRID) [PMID 32296183]; FOXR1 (IntAct) [PMID 32814053]; FRS3 (IntAct/BioGRID) [PMID 32296183]; FTH1 (IntAct/BioGRID) [PMID 17355907, 21653829]; GATA4 (BioGRID) [PMID 35182466]; GCC1 (IntAct/BioGRID) [PMID 21653829]; GEMIN8 (IntAct/BioGRID) [PMID 21653829]; GFAP (IntAct/BioGRID) [PMID 21653829]; GFOD1 (IntAct) [PMID 32814053]; GLIS2 (IntAct/BioGRID) [PMID 32296183]; GMCL2 (IntAct) [PMID 32814053]; GOLGA2 (IntAct/BioGRID) [PMID 21653829]; GOLGA4 (IntAct/BioGRID) [PMID 30021884]; GPANK1 (IntAct/BioGRID) [PMID 32296183]; GPATCH1 (IntAct/BioGRID) [PMID 21653829]; GPATCH2L (IntAct) [PMID 32814053]; GSK3B (BioGRID/HPRD) [PMID 12511557]; HAND1 (IntAct) [PMID 32814053]; HBA1 (IntAct) [PMID 17355907]; HBA2 (IntAct) [PMID 17355907]; HECW1 (IntAct/BioGRID) [PMID 21653829]; HGS (IntAct/BioGRID) [PMID 21653829]; HID1 (IntAct) [PMID 32814053]; HMG20B (IntAct) [PMID 32814053]; HNRNPM (IntAct/BioGRID) [PMID 21653829].
TSC1 interacts with HOMER3 (IntAct/BioGRID) [PMID 21653829]; HOOK2 (IntAct/BioGRID) [PMID 21653829]; HOXC4 (IntAct) [PMID 32814053]; HOXC8 (IntAct/BioGRID) [PMID 32296183]; HR (IntAct/BioGRID) [PMID 32296183]; HSH2D (IntAct/BioGRID) [PMID 25814554]; HSPB1 (IntAct) [PMID 32814053]; ICA1 (IntAct/BioGRID) [PMID 21653829]; ID3 (IntAct) [PMID 17355907]; IGFN1 (IntAct/BioGRID) [PMID 32296183]; IKBKB (IntAct/BioGRID) [PMID 17693255]; KANSL2 (IntAct/BioGRID) [PMID 21653829]; KAT2A (BioGRID) [PMID 28205554]; KAZN (IntAct/BioGRID) [PMID 21653829]; KDM1A (IntAct/BioGRID) [PMID 23455924]; KIF1B (IntAct) [PMID 32814053]; KIF1C (IntAct/BioGRID) [PMID 21653829]; KIF5A (IntAct/BioGRID) [PMID 21653829]; KLC1 (IntAct/BioGRID) [PMID 21653829]; KLC4 (IntAct/BioGRID) [PMID 21653829]; KLF11 (IntAct) [PMID 32814053]; KLHL20 (IntAct) [PMID 32814053]; KRAS (BioGRID) [PMID 30639242]; KRT27 (BioGRID) [PMID 33961781]; KRT38 (BioGRID) [PMID 33961781].
TSC1 interacts with LAMA2 (BioGRID) [PMID 12147258]; LAMP2 (BioGRID) [PMID 34079125]; LAMP3 (BioGRID) [PMID 34079125]; LAMTOR1 (BioGRID) [PMID 34079125]; LATS2 (BioGRID) [PMID 28205554]; LENG1 (IntAct/BioGRID) [PMID 32296183]; LHX5 (IntAct) [PMID 32814053]; LHX8 (IntAct) [PMID 32814053]; LMO2 (IntAct/BioGRID) [PMID 32296183]; LNX1 (IntAct) [PMID 32814053]; LONRF2 (IntAct) [PMID 32814053]; LRSAM1 (IntAct/BioGRID) [PMID 21653829]; LUC7L (IntAct/BioGRID) [PMID 21653829]; LURAP1 (BioGRID) [PMID 33961781]; LZTS2 (IntAct/BioGRID) [PMID 21653829]; MAGEC2 (IntAct) [PMID 32814053]; MAGI1 (IntAct) [PMID 28514442]; MAP2K5 (BioGRID) [PMID 28205554]; MAPK14 (IntAct/BioGRID) [PMID 20368287, 28205554]; MBIP (IntAct/BioGRID) [PMID 21653829]; MBP (IntAct/BioGRID) [PMID 21653829]; MNAT1 (IntAct) [PMID 17355907]; MOV10 (BioGRID) [PMID 22658674]; MRFAP1 (IntAct) [PMID 32814053]; MSANTD3 (IntAct/BioGRID) [PMID 21653829].
TSC1 interacts with MSN (BIND/BioGRID/HPRD) [PMID 10806479, 12226091]; MSX2 (IntAct) [PMID 32814053]; MT-ND1 (IntAct/BioGRID) [PMID 21653829]; MTCH2 (BioGRID) [PMID 32877691]; MYC (BioGRID) [PMID 28205554, 29467282]; MYLIP (IntAct/BioGRID) [PMID 32296183, 32814053]; MYOZ3 (IntAct/BioGRID) [PMID 32296183]; NAA40 (BioGRID) [PMID 33916271]; NDUFB10 (IntAct) [PMID 17355907]; NECAB2 (IntAct/BioGRID) [PMID 21653829]; NEFL (BIND/BioGRID/HPRD) [PMID 12226091]; NF2 (BIND/BioGRID/HPRD) [PMID 12226091, 28205554]; NFX1 (IntAct) [PMID 32814053]; NGFR (IntAct) [PMID 17355907]; NINL (IntAct/BioGRID) [PMID 21653829, 28718761]; NKD2 (IntAct/BioGRID) [PMID 21653829]; NPTN (BioGRID) [PMID 33961781]; NR1D2 (IntAct) [PMID 32814053]; NRBF2 (IntAct/BioGRID) [PMID 21653829]; NUP155 (BioGRID) [PMID 34079125]; NUP58 (IntAct) [PMID 32814053]; NXF1 (BioGRID) [PMID 22658674]; OTUB1 (IntAct) [PMID 32814053]; OTUD7B (IntAct) [PMID 32814053]; PALS1 (IntAct) [PMID 28514442].
TSC1 interacts with PAM (BioGRID/HPRD) [PMID 14559897]; PARD6B (HPRD) [PMID 14676191]; PARP11 (IntAct) [PMID 32814053]; PATL1 (IntAct/BioGRID) [PMID 32296183]; PATZ1 (IntAct/BioGRID) [PMID 32296183]; PCM1 (BioGRID) [PMID 28561026]; PCNA (IntAct) [PMID 26030842]; PDRG1 (HPRD) [PMID 14676191]; PFN1 (BioGRID) [PMID 34079125]; PHLDB1 (IntAct/BioGRID) [PMID 21653829]; PICK1 (IntAct/BioGRID) [PMID 21653829]; PIH1D1 (BioGRID/HPRD) [PMID 14676191, 28515276, 28561026]; PIK3C3 (BioGRID) [PMID 36348010]; PITX1 (IntAct/BioGRID) [PMID 32296183]; PLEKHG7 (IntAct) [PMID 32814053]; PLK1 (BioGRID/HPRD) [PMID 16339216]; PLK2 (BioGRID) [PMID 20054236]; POGZ (IntAct/BioGRID) [PMID 32296183]; POU6F2 (IntAct/BioGRID) [PMID 32296183]; PPFIA2 (IntAct/BioGRID) [PMID 21653829]; PPM1H (IntAct/BioGRID) [PMID 27880917]; PPP1R18 (IntAct/BioGRID) [PMID 32296183]; PRC1 (BioGRID) [PMID 31586073]; PRKCI (HPRD) [PMID 14676191]; PRKCZ (HPRD) [PMID 14676191].
TSC1 interacts with PRMT6 (IntAct/BioGRID) [PMID 23455924]; PRPS1 (IntAct) [PMID 32814053]; PTK2 (BioGRID/HPRD) [PMID 17043358]; RAB11A (BioGRID) [PMID 34079125, 37232246]; RAB11B (IntAct) [PMID 32814053]; RAB11FIP5 (IntAct) [PMID 17355907]; RAB25 (BioGRID) [PMID 37232246]; RAB2A (BioGRID) [PMID 34079125]; RAB4A (BioGRID) [PMID 34079125]; RAB5A (BioGRID) [PMID 34079125]; RAB5C (BioGRID) [PMID 34079125]; RAB7A (BioGRID) [PMID 34432599]; RAB9A (BioGRID) [PMID 34079125]; RALYL (IntAct/BioGRID) [PMID 21653829]; RASA1 (IntAct) [PMID 17355907]; RASSF1 (BioGRID) [PMID 28205554]; RASSF7 (IntAct) [PMID 17355907]; RBFOX1 (IntAct) [PMID 32814053]; RBPMS (IntAct/BioGRID) [PMID 32296183]; RDX (BIND/HPRD) [PMID 10806479]; RET (BioGRID) [PMID 28561026]; RGR (IntAct) [PMID 32814053]; RHEB (BioGRID) [PMID 12820960, 30514904]; RHOG (BioGRID) [PMID 31871319]; RHOH (BioGRID) [PMID 31871319].
TSC1 interacts with RIGI (BioGRID) [PMID 32513696]; RIN1 (IntAct/BioGRID) [PMID 32296183]; RIN3 (IntAct/BioGRID) [PMID 25814554]; RNF11 (IntAct) [PMID 32814053]; RNF138 (IntAct) [PMID 32814053]; RNF183 (IntAct) [PMID 32814053]; RPAP3 (BioGRID/HPRD) [PMID 14676191, 28561026]; RPS6KA1 (BioGRID) [PMID 15342917]; RRAGA (BioGRID) [PMID 24529380]; RRAGC (BioGRID) [PMID 24529380]; RUFY4 (IntAct) [PMID 32814053]; RUNDC3A (IntAct/BioGRID) [PMID 21653829]; RUVBL1 (BioGRID) [PMID 28561026]; RUVBL2 (BioGRID) [PMID 28561026]; RXRG (IntAct) [PMID 32814053]; SAMD11 (IntAct/BioGRID) [PMID 32296183]; SAMD7 (IntAct/BioGRID) [PMID 32296183]; SAXO4 (IntAct/BioGRID) [PMID 32296183]; SCMH1 (IntAct/BioGRID) [PMID 21653829]; SDCBP (IntAct) [PMID 32814053]; SDCCAG8 (IntAct) [PMID 17355907]; SEC31A (IntAct/BioGRID) [PMID 21653829]; SEC61B (HPRD) [PMID 18381890]; SELENOW (IntAct/BioGRID) [PMID 21653829]; SERINC3 (HPRD) [PMID 18381890].
TSC1 interacts with SERTAD1 (IntAct/BioGRID) [PMID 21653829]; SFPQ (IntAct) [PMID 17355907]; SH2D2A (IntAct/BioGRID) [PMID 25814554]; SHANK1 (IntAct/BioGRID) [PMID 21653829]; SHC3 (IntAct/BioGRID) [PMID 32296183]; SLFN12 (IntAct) [PMID 32814053]; SMG9 (IntAct/BioGRID) [PMID 32296183]; SORBS3 (BioGRID) [PMID 21653829]; SOX4 (BioGRID) [PMID 28205554]; SPAG5 (IntAct/BioGRID) [PMID 21653829]; SPAG8 (IntAct/BioGRID) [PMID 32296183, 32814053]; SPATA24 (IntAct) [PMID 32814053]; SPRED1 (IntAct) [PMID 32814053]; STUB1 (IntAct) [PMID 32814053]; STX6 (BioGRID) [PMID 34079125]; STX7 (BioGRID) [PMID 34079125]; SUGT1 (HPRD) [PMID 14676191]; SUOX (IntAct/BioGRID) [PMID 32296183]; SYNE3 (BioGRID) [PMID 34079125]; TANK (IntAct/BioGRID) [PMID 21653829]; TBC1D7 (IntAct/BioGRID/HPRD) [PMID 17658474, 26186194, 28514442, 28561026, 33961781]; TBX6 (IntAct/BioGRID) [PMID 32296183]; TCF7L2 (IntAct/BioGRID) [PMID 32296183]; TEX14 (IntAct/BioGRID) [PMID 32707033]; TFAP2D (IntAct/BioGRID) [PMID 32296183].
TSC1 interacts with TFIP11 (IntAct/BioGRID) [PMID 21653829]; TGM2 (IntAct) [PMID 32814053]; TLE5 (IntAct/BioGRID) [PMID 32296183]; TMED5 (BioGRID) [PMID 33961781]; TMEM61 (IntAct) [PMID 32814053]; TMOD1 (BioGRID) [PMID 34079125]; TMUB2 (IntAct) [PMID 32814053]; TNS2 (IntAct/BioGRID) [PMID 25814554]; TRIM3 (IntAct/BioGRID) [PMID 21653829]; TRIM69 (IntAct) [PMID 32814053]; TRIOBP (IntAct/BioGRID) [PMID 21653829]; TSC2 (BIND/IntAct/BioGRID/HPRD) [PMID 9580671, 9809973, 10807585, 10915759, 11175345, 11290735 and 30 more]; TSGA10IP (IntAct/BioGRID) [PMID 32296183]; TSHZ3 (IntAct/BioGRID) [PMID 32296183]; URI1 (BioGRID) [PMID 28561026]; USP2-AS1 (BioGRID) [PMID 36359803]; USP54 (IntAct) [PMID 32814053]; VENTX (IntAct/BioGRID) [PMID 32296183]; VEZF1 (IntAct/BioGRID) [PMID 32296183]; VGLL3 (IntAct/BioGRID) [PMID 32296183]; VIM (IntAct/BioGRID) [PMID 21653829]; VPS37A (IntAct) [PMID 32814053]; VPS37C (IntAct/BioGRID) [PMID 32296183]; WFS1 (IntAct) [PMID 32814053]; WHAMMP3 (BioGRID) [PMID 33961781].
TSC1 interacts with YPEL3 (BioGRID) [PMID 32296183]; YWHAB (BIND/IntAct/BioGRID/HPRD) [PMID 12176984, 15324660, 28514442, 33961781, 35271311]; YWHAE (BIND/BioGRID/HPRD) [PMID 12176984, 17979178, 19608861, 23472066, 35271311]; YWHAG (BIND/IntAct/BioGRID/HPRD) [PMID 12176984, 15324660, 17353931, 28514442, 33961781, 35271311]; YWHAH (BIND/IntAct/BioGRID/HPRD) [PMID 12176984, 17979178, 28514442, 33961781, 35271311]; YWHAQ (BIND/IntAct/BioGRID/HPRD) [PMID 12176984, 12364343, 28514442, 33961781]; YWHAZ (BioGRID/HPRD) [PMID 12176984, 35271311]; ZBTB24 (IntAct) [PMID 32814053]; ZFP2 (IntAct) [PMID 32814053]; ZIC1 (IntAct/BioGRID) [PMID 32296183]; ZNF345 (IntAct) [PMID 32814053]; ZNF366 (IntAct) [PMID 32814053]; ZNF417 (IntAct/BioGRID) [PMID 32296183]; ZNF423 (IntAct/BioGRID) [PMID 21653829]; ZNF444 (IntAct) [PMID 32814053]; ZNF488 (IntAct) [PMID 32814053]; ZNF587 (IntAct/BioGRID) [PMID 32296183]; ZNF765 (IntAct/BioGRID) [PMID 32296183].
TSC1 is in a complex with AXIN1 (CORUM) [PMID 15972957]; GSK3B (CORUM) [PMID 15972957]; TBC1D7 (IntAct/CORUM) [PMID 14681455, 22795129, 24529379, 24714658, 33436626]; TSC2 (IntAct/CORUM) [PMID 14651849, 14681455, 15780592, 15972957, 22795129, 24529379 and 2 more].